# PEPTIDE 18 [PMID: 24350995]

Organism: Homo sapiens
Source: DGIdb

Targets (4):
- FURIN (furin, paired basic amino acid cleaving enzyme): inhibitor; GuideToPharmacology
- PCSK2 (proprotein convertase subtilisin/kexin type 2): inhibitor; GuideToPharmacology
- PCSK6 (proprotein convertase subtilisin/kexin type 6): inhibitor; GuideToPharmacology
- PCSK7 (proprotein convertase subtilisin/kexin type 7): inhibitor; GuideToPharmacology
